TG(15:0/18:3(9Z,12Z,15Z)/20:1(11Z))
Homo sapiens, Harmonizome dataset HMDB Metabolites of Enzymes

Link: http://www.hmdb.ca/metabolites/HMDB43637
Set type: metabolite
Association: protein-metabolite associations by manual literature curation
Measurement: association by literature curation

Genes (34):
APOA1, APOA4, APOA5, APOB, APOC3, APOE, CD36, CEL, CES1, CETP, CPT1A, CPT1B, CPT2, DGAT1, DGAT2, LIPA, LIPC, LIPE, LIPF, LIPG, LPL, MGLL, MOGAT1, MOGAT2, MOGAT3,
MTTP, P4HB, PLB1, PNLIP, PNLIPRP1, PNLIPRP2, PNPLA3, PNPLA4, SLC27A1
